# TG(22:1(13Z)/16:1(9Z)/20:3n6)

Organism: Homo sapiens
Source: Harmonizome dataset HMDB Metabolites of Enzymes
Set type: metabolite
Association: protein-metabolite associations by manual literature curation
Measurement: association by literature curation

Genes (34):
APOA1, APOA4, APOA5, APOB, APOC3, APOE, CD36, CEL, CES1, CETP, CPT1A, CPT1B, CPT2, DGAT1, DGAT2, LIPA, LIPC, LIPE, LIPF, LIPG, LPL, MGLL, MOGAT1, MOGAT2, MOGAT3,
MTTP, P4HB, PLB1, PNLIP, PNLIPRP1, PNLIPRP2, PNPLA3, PNPLA4, SLC27A1

Link: http://www.hmdb.ca/metabolites/HMDB51549
